Organism: Homo sapiens
Source: Harmonizome dataset DisGeNET Gene-Disease Associations
Set type: disease
Association: gene-disease associations curated from genetic association studies
Measurement: genetic association by data aggregation from genome-wide association and other genetic association studies

Genes (37):
MTNR1B, HGF, TNF, TMPRSS6, NRG1, PTGS2, CNTNAP2, HIF1A, GABPA, NR1H2, CSF1R, BACE1, RNF213, TRPM2, APLN, NBEAL1, APOE, LEPR, PTEN, HMGB1, PIK3CB, AVP, NGB, PIK3CD, APP,
GLP2R, PIK3CG, VEGFA, NLRP3, EDN1, CCL2, SNCA, NOTCH3, PIK3CA, NFE2L2, S100B, MT2A

Gene list: Cerebral Hypoperfusion
Link: https://www.disgenet.org/browser/0/1/0/C1695782
